# cul4-ring e3 ubiquitin ligase complex

Organism: Homo sapiens
Source: Harmonizome dataset COMPARTMENTS Curated Protein Localization Evidence Scores
Set type: cellular component
Association: protein-cellular component associations by integrating evidence from manual literature curation
Measurement: association by literature curation

A ubiquitin ligase complex in which a cullin from the Cul4 family and a RING domain protein form the catalytic core; substrate specificity is conferred by an adaptor protein. (Gene Ontology, GO_0080008)

Genes (22):
- TRPC4AP (transient receptor potential cation channel subfamily C member 4 associated protein)
- DCAF11 (DDB1 and CUL4 associated factor 11)
- DCAF10 (DDB1 and CUL4 associated factor 10)
- DCAF17 (DDB1 and CUL4 associated factor 17)
- DCAF16 (DDB1 and CUL4 associated factor 16)
- FBXW5 (F-box and WD repeat domain containing 5)
- CRBN (cereblon)
- DDB1 (damage specific DNA binding protein 1)
- CUL4A (cullin 4A)
- CUL4B (cullin 4B)
- DCAF12 (DDB1 and CUL4 associated factor 12)
- DCAF13 (DDB1 and CUL4 associated factor 13)
- ERCC8 (ERCC excision repair 8, CSA ubiquitin ligase complex subunit)
- DCAF7 (DDB1 and CUL4 associated factor 7)
- DCAF6 (DDB1 and CUL4 associated factor 6)
- DCAF5 (DDB1 and CUL4 associated factor 5)
- DCAF4 (DDB1 and CUL4 associated factor 4)
- DCAF8 (DDB1 and CUL4 associated factor 8)
- RBX1 (ring-box 1)
- DTL (denticleless E3 ubiquitin protein ligase adapter)
- DDB2 (damage specific DNA binding protein 2)
- GLMN (glomulin)
